Organism: Mus musculus
Source: miEAA, GO Annotations indirect mature

microRNAs (80):
mmu-miR-539-5p mmu-miR-301a-3p mmu-miR-292a-5p mmu-miR-712-5p mmu-miR-3059-5p mmu-miR-9-5p mmu-miR-466q mmu-miR-24-3p mmu-miR-3089-5p mmu-miR-344e-3p mmu-let-7b-5p mmu-miR-19b-3p mmu-miR-541-5p mmu-miR-3968 mmu-miR-721 mmu-miR-3474 mmu-miR-26a-5p mmu-miR-30e-5p mmu-miR-92a-3p mmu-miR-5107-5p mmu-miR-3061-5p mmu-miR-124-3p mmu-miR-582-5p mmu-miR-363-3p mmu-miR-339-5p
mmu-miR-130a-3p mmu-miR-32-5p mmu-miR-297a-5p mmu-miR-7a-5p mmu-miR-136-5p mmu-miR-1948-3p mmu-miR-139-5p mmu-miR-590-3p mmu-miR-5135 mmu-miR-324-3p mmu-miR-1199-5p mmu-miR-425-5p mmu-miR-362-5p mmu-miR-92b-3p mmu-miR-150-5p mmu-miR-301b-3p mmu-miR-3098-5p mmu-miR-327 mmu-miR-340-5p mmu-miR-1955-5p mmu-miR-1897-5p mmu-miR-367-3p mmu-miR-34b-5p mmu-miR-5101 mmu-miR-3090-3p
mmu-miR-410-3p mmu-miR-205-5p mmu-miR-130b-3p mmu-miR-1306-5p mmu-miR-654-3p mmu-miR-1195 mmu-miR-509-5p mmu-miR-3100-5p mmu-miR-206-3p mmu-miR-665-3p mmu-miR-450b-3p mmu-miR-186-5p mmu-miR-294-5p mmu-miR-10a-5p mmu-miR-17-5p mmu-miR-10b-5p mmu-miR-344d-3p mmu-miR-7b-5p mmu-miR-504-5p mmu-miR-452-3p mmu-miR-149-5p mmu-miR-706 mmu-miR-295-5p mmu-miR-290a-5p mmu-miR-291a-3p
mmu-miR-223-3p mmu-miR-25-3p mmu-miR-181a-5p mmu-miR-132-3p mmu-miR-1a-3p

microRNA set: neural precursor cell proliferation (GO:0061351)
